menadione
Homo sapiens, DSigDB

Evidence: approved drug, ChEMBL activity

Targets (13):
- ALDH1A1 (aldehyde dehydrogenase 1 family member A1): Potency 14125.4 nM
- ATXN2 (ataxin 2): Potency 10000.0 nM
- BLM (BLM RecQ like helicase): Potency 17782.8 nM
- CYP1A2 (cytochrome P450 family 1 subfamily A member 2): AC50 158.49 nM
- CYP2C19 (cytochrome P450 family 2 subfamily C member 19): AC50 2511.89 nM; Potency 2511.9 nM
- CYP2D6 (cytochrome P450 family 2 subfamily D member 6 (gene/pseudogene)): Potency 7943.3 nM; AC50 7943.28 nM
- EHMT2 (euchromatic histone lysine methyltransferase 2): Potency 8912.5 nM; Potency 39810.7 nM; Potency 7943.3 nM
- HBB (hemoglobin subunit beta): Potency 12589.3 nM
- MAOA (monoamine oxidase A)
- MAOB (monoamine oxidase B)
- MAPT (microtubule associated protein tau): Potency 15848.9 nM; Potency 7079.5 nM; Potency 5011.9 nM
- TP53 (tumor protein p53): Potency 25118.9 nM; Potency 10000.0 nM
- VDR (vitamin D receptor): Potency 7943.3 nM; Potency 3548.1 nM
